Organism: Macaca mulatta
Source: Gene Ontology annotations
Aspect: molecular function
Evidence codes: IBA biological aspect of ancestor; IEA electronic annotation

Genes annotated directly (1):
- FBXO5 (F-box protein 5): enables, IBA; IEA

Genes annotated directly: enables, IEA (6):
CD83, HTRA2, LIMK1, RPS15, RPS20, RPL5

GO term: ubiquitin ligase inhibitor activity
Binds to and stops, prevents or reduces the activity of a ubiquitin ligase.
Identifier: GO:1990948
Parent terms: is a ubiquitin-protein transferase inhibitor activity
